# chromatin looping

Organism: Macaca mulatta
Source: Gene Ontology annotations
Aspect: biological process
Evidence codes: IEA electronic annotation

A chromatin organization process that starts with the loading of an extrusion motor (by an SMC family complex) onto the chromatin, followed by chromatin extrusion that stops at loop anchoring sites on the chromosome.

Genes annotated directly: involved in, IEA (4):
BRD2, CTCF, PCBP2, NIPBL

Identifier: GO:0140588
Synonyms: chromatin loop assembly; DNA loop extrusion
Parent terms: is a chromatin organization
